Struthio camelus australis: curated Gene Ontology annotations
Source: UniProt-GOA
Evidence codes: ISS sequence or structural similarity

DNA geometric change (biological process, GO:0032392)
- N308_03881 (High mobility group protein B3): involved in, ISS
- N308_01836 (HMG box domain-containing protein): involved in, ISS

absorption of visible light (biological process, GO:0016038)
- N308_11479 (Rhodopsin): involved in, ISS

calcium-mediated signaling (biological process, GO:0019722)
- N308_12820 (G-protein coupled receptors family 1 profile domain-containing protein): involved in, ISS

chondrocyte development (biological process, GO:0002063)
- N308_06213 (receptor protein serine/threonine kinase): involved in, ISS

courtship behavior (biological process, GO:0007619)
- N308_12013 (Tyrosine 3-monooxygenase): involved in, ISS

endochondral bone morphogenesis (biological process, GO:0060350)
- N308_06213: involved in, ISS
- N308_08461 (Bone morphogenetic protein receptor type-2): involved in, ISS

epithelial to mesenchymal transition involved in endocardial cushion formation (biological process, GO:0003198)
- N308_05810 (Ribosome-binding protein 1): involved in, ISS

grooming behavior (biological process, GO:0007625)
- N308_12013: involved in, ISS

light absorption (biological process, GO:0016037)
- N308_11479: involved in, ISS

mRNA stabilization (biological process, GO:0048255)
- N308_15075 (Glucagon / GIP / secretin / VIP family domain-containing protein): involved in, ISS

mesenchyme migration (biological process, GO:0090131)
- N308_09044 (Actin, aortic smooth muscle): involved in, ISS

muscle cell proliferation (biological process, GO:0033002)
- N308_09505 (Growth/differentiation factor 8): involved in, ISS

negative regulation of DNA-templated transcription (biological process, GO:0045892)
- N308_06069 (Aryl hydrocarbon receptor repressor): involved in, ISS
- N308_11074 (c-SKI SMAD4-binding domain-containing protein): involved in, ISS

negative regulation of appetite (biological process, GO:0032099)
- N308_12672 (Glucagon / GIP / secretin / VIP family domain-containing protein): involved in, ISS

negative regulation of chondrocyte proliferation (biological process, GO:1902731)
- N308_06213: involved in, ISS

negative regulation of gene expression (biological process, GO:0010629)
- N308_05158 (Hepatocyte growth factor): involved in, ISS (occurs in skeletal muscle satellite cell); involved in, ISS

negative regulation of myoblast proliferation (biological process, GO:2000818)
- N308_09505: involved in, ISS

negative regulation of satellite cell differentiation (biological process, GO:1902725)
- N308_05158: involved in, ISS
- N308_09505: involved in, ISS

negative regulation of skeletal muscle satellite cell proliferation (biological process, GO:1902723)
- N308_09505: involved in, ISS

positive regulation of cartilage development (biological process, GO:0061036)
- N308_06213: involved in, ISS
- N308_08461: involved in, ISS

positive regulation of gene expression (biological process, GO:0010628)
- N308_05158: involved in, ISS (occurs in skeletal muscle satellite cell); involved in, ISS
- N308_09044: involved in, ISS (has input UniProtKB:E1C3A6)
- N308_15079 (Estrogen receptor): involved in, ISS

positive regulation of protein phosphorylation (biological process, GO:0001934)
- N308_05158: involved in, ISS (occurs in skeletal muscle satellite cell)

positive regulation of skeletal muscle satellite cell proliferation (biological process, GO:1902724)
- N308_05158: involved in, ISS

prolactin secretion (biological process, GO:0070459)
- N308_15075: involved in, ISS

protein sumoylation (biological process, GO:0016925)
- N308_08463 (Small ubiquitin-related modifier): involved in, ISS

proteoglycan biosynthetic process (biological process, GO:0030166)
- N308_06213: involved in, ISS
- N308_08461: involved in, ISS

regulation of dendrite extension (biological process, GO:1903859)
- N308_14219 (Tyrosine-protein kinase receptor): involved in, ISS

response to antibiotic (biological process, GO:0046677)
- N308_01594 (Histidine kinase/HSP90-like ATPase domain-containing protein): involved in, ISS

response to cold (biological process, GO:0009409)
- N308_01594: involved in, ISS
- N308_01660 (Heat shock 70 kDa protein): involved in, ISS
- N308_02973 (60 kDa heat shock protein, mitochondrial): involved in, ISS

response to dexamethasone (biological process, GO:0071548)
- N308_01547 (Solute carrier family 2, facilitated glucose transporter member 1): involved in, ISS (occurs in myoblast)

response to growth hormone (biological process, GO:0060416)
- N308_12013: involved in, ISS (occurs in brain)
- N308_07524 (Choline O-acetyltransferase): involved in, ISS (occurs in cholinergic neuron; occurs in spinal cord)

response to heat (biological process, GO:0009408)
- N308_01594: involved in, ISS
- N308_05274 (Glucocorticoid receptor): involved in, ISS
- N308_01660: involved in, ISS

response to insulin (biological process, GO:0032868)
- N308_01547: involved in, ISS (occurs in myoblast)

response to xenobiotic stimulus (biological process, GO:0009410)
- N308_16163 (Aryl hydrocarbon receptor nuclear translocator): involved in, ISS

sarcomere organization (biological process, GO:0045214)
- N308_09197 (Alpha-actinin-1): involved in, ISS (occurs in skeletal muscle myoblast)

skeletal muscle fiber development (biological process, GO:0048741)
- N308_09197: involved in, ISS (occurs in skeletal muscle myoblast)

skeletal muscle satellite cell migration (biological process, GO:1902766)
- N308_13609 (Transforming protein RhoA): involved in, ISS

social behavior (biological process, GO:0035176)
- N308_12013: involved in, ISS

vocalization behavior (biological process, GO:0071625)
- N308_12013: involved in, ISS

wound healing, spreading of cells (biological process, GO:0044319)
- N308_13609: involved in, ISS

aryl hydrocarbon receptor complex (cellular component, GO:0034751)
- N308_16163: part of, ISS

axon (cellular component, GO:0030424)
- N308_02783 (Neuronal acetylcholine receptor subunit alpha-7): located in, ISS (part of midbrain; part of diencephalic nucleus; part of neuropil)

bicellular tight junction (cellular component, GO:0005923)
- N308_09197: located in, ISS

brush border (cellular component, GO:0005903)
- N308_00249 (Vinculin): located in, ISS

cell body (cellular component, GO:0044297)
- N308_09044: located in, ISS (part of mesenchymal stem cell)

cell leading edge (cellular component, GO:0031252)
- N308_09197: located in, ISS

cytoplasm (cellular component, GO:0005737)
- N308_06590 (Eukaryotic translation initiation factor 4E): located in, ISS
- N308_01594: located in, ISS
- N308_04687 (Eukaryotic translation initiation factor 2 subunit 1): located in, ISS
- N308_02783: located in, ISS (part of midbrain; part of diencephalic nucleus; part of neuropil)
- N308_05274: located in, ISS
- N308_09044: located in, ISS (part of mesenchymal stem cell)
- N308_12013: located in, ISS (part of adrenal medulla)
- N308_03345 (superoxide dismutase): located in, ISS (part of pigmented layer of retina; part of outer plexiform layer of retina; part of retinal ganglion cell; part of camera-type eye photoreceptor cell)

cytoskeleton (cellular component, GO:0005856)
- N308_12235 (Actin, cytoplasmic 1): located in, ISS
- N308_16142 (Actin, cytoplasmic type 5): located in, ISS

dendrite (cellular component, GO:0030425)
- N308_02783: located in, ISS (part of midbrain; part of diencephalic nucleus; part of neuropil)

dense body (cellular component, GO:0097433)
- N308_12235: located in, ISS
- N308_09197: located in, ISS
- N308_16142: located in, ISS

extracellular region (cellular component, GO:0005576)
- N308_05810: located in, ISS
- N308_09505: located in, ISS
- N308_02924 (Prolactin): located in, ISS

filopodium (cellular component, GO:0030175)
- N308_09044: located in, ISS (part of mesenchymal stem cell)

focal adhesion (cellular component, GO:0005925)
- N308_12235: located in, ISS
- N308_09197: located in, ISS
- N308_10057 (Paxillin): located in, ISS
- N308_16142: located in, ISS

inner dense plaque of desmosome (cellular component, GO:0090637)
- N308_09197: located in, ISS
- N308_00249: located in, ISS

lamellipodium (cellular component, GO:0030027)
- N308_09197: located in, ISS
- N308_09044: located in, ISS (part of mesenchymal stem cell)

lateral plasma membrane (cellular component, GO:0016328)
- N308_09197: located in, ISS

membrane (cellular component, GO:0016020)
- N308_08020 (Retinoid isomerohydrolase): located in, ISS

nucleus (cellular component, GO:0005634)
- N308_01594: located in, ISS
- N308_02457 (Prospero domain-containing protein): located in, ISS
- N308_05274: located in, ISS
- N308_05204 (Actin-related protein 6): located in, ISS
- N308_15079: located in, ISS (part of left ovary; part of germinal epithelium of ovary; part of primordial ovarian follicle; part of granulosa cell layer; part of right ovary)
- N308_08661 (Nuclear respiratory factor 1 NLS/DNA-binding dimerisation domain-containing protein): located in, ISS
- N308_11074: located in, ISS

outer dense plaque of desmosome (cellular component, GO:0090636)
- N308_09197: located in, ISS
- N308_00249: located in, ISS

perikaryon (cellular component, GO:0043204)
- N308_02783: located in, ISS (part of midbrain; part of diencephalic nucleus; part of neuropil)

perinuclear region of cytoplasm (cellular component, GO:0048471)
- N308_06590: located in, ISS
- N308_05810: located in, ISS

plasma membrane (cellular component, GO:0005886)
- N308_12235: located in, ISS
- N308_00249: located in, ISS
- N308_12820: located in, ISS
- N308_10057: located in, ISS
- N308_16142: located in, ISS
- N308_10379 (Protein kinase C alpha type): located in, ISS

sarcolemma (cellular component, GO:0042383)
- N308_09197: located in, ISS

secretory granule (cellular component, GO:0030141)
- N308_05810: located in, ISS

smooth muscle dense body (cellular component, GO:0030486)
- N308_09197: located in, ISS

stress fiber (cellular component, GO:0001725)
- N308_09197: located in, ISS
- N308_10057: located in, ISS

terminal web (cellular component, GO:1990357)
- N308_09197: located in, ISS
- N308_00249: located in, ISS

transcription regulator complex (cellular component, GO:0005667)
- N308_16163: part of, ISS
- N308_06069: part of, ISS
- N308_11074: part of, ISS

zonula adherens (cellular component, GO:0005915)
- N308_09197: located in, ISS
- N308_00249: located in, ISS

DNA binding, bending (molecular function, GO:0008301)
- N308_03881: enables, ISS
- N308_01836: enables, ISS

DNA-binding transcription factor binding (molecular function, GO:0140297)
- N308_06590: enables, ISS
- N308_11074: enables, ISS

G protein-coupled receptor activity (molecular function, GO:0004930)
- N308_12820: enables, ISS

RNA polymerase II cis-regulatory region sequence-specific DNA binding (molecular function, GO:0000978)
- N308_08661: enables, ISS

all-trans-retinyl-ester hydrolase, 11-cis retinol forming activity (molecular function, GO:0052885)
- N308_08020: enables, ISS

alpha-actinin binding (molecular function, GO:0051393)
- N308_09197: enables, ISS

aryl hydrocarbon receptor binding (molecular function, GO:0017162)
- N308_16163: enables, ISS

bubble DNA binding (molecular function, GO:0000405)
- N308_01836: enables, ISS

carbon monoxide binding (molecular function, GO:0070025)
- N308_03345: enables, ISS

cardiolipin binding (molecular function, GO:1901612)
- N308_08020: enables, ISS

choline O-acetyltransferase activity (molecular function, GO:0004102)
- N308_07524: enables, ISS

core promoter sequence-specific DNA binding (molecular function, GO:0001046)
- N308_16163: enables, ISS
- N308_06069: enables, ISS

enzyme binding (molecular function, GO:0019899)
- N308_06590: enables, ISS

eukaryotic initiation factor 4G binding (molecular function, GO:0031370)
- N308_06590: enables, ISS

four-way junction DNA binding (molecular function, GO:0000400)
- N308_03881: enables, ISS
- N308_01836: enables, ISS

nuclear estrogen receptor activity (molecular function, GO:0030284)
- N308_15079: enables, ISS

oxygen binding (molecular function, GO:0019825)
- N308_03345: enables, ISS

peptide hormone binding (molecular function, GO:0017046)
- N308_12820: enables, ISS

phosphatidylcholine binding (molecular function, GO:0031210)
- N308_08020: enables, ISS

phosphatidylinositol-4,5-bisphosphate phospholipase C activity (molecular function, GO:0004435)
- N308_11915 (Phosphoinositide phospholipase C): enables, ISS

phosphatidylserine binding (molecular function, GO:0001786)
- N308_08020: enables, ISS

protein domain specific binding (molecular function, GO:0019904)
- N308_11074: enables, ISS

protein heterodimerization activity (molecular function, GO:0046982)
- N308_16163: enables, ISS
- N308_06069: enables, ISS

protein homodimerization activity (molecular function, GO:0042803)
- N308_09197: enables, ISS
- N308_08661: enables, ISS
- N308_11074: enables, ISS

sequence-specific DNA binding (molecular function, GO:0043565)
- N308_11074: enables, ISS

supercoiled DNA binding (molecular function, GO:0097100)
- N308_01836: enables, ISS

transcription corepressor activity (molecular function, GO:0003714)
- N308_13079 (Histone deacetylase 3): enables, ISS

transmembrane signaling receptor activity (molecular function, GO:0004888)
- N308_12820: enables, ISS

tyrosine 3-monooxygenase activity (molecular function, GO:0004511)
- N308_12013: enables, ISS

vinculin binding (molecular function, GO:0017166)
- N308_09197: enables, ISS
- N308_10057: enables, ISS

voltage-gated monoatomic ion channel activity (molecular function, GO:0005244)
- N308_14219: enables, ISS
